Relations of Homo sapiens AKAP1 in curated interaction databases, through Pathway Commons

AKAP1 interacts with AAAS (BioGRID) [PMID 34079125]; ABCB7 (BioGRID) [PMID 34079125]; ABCD1 (BioGRID) [PMID 33961781, 34079125]; ABCD3 (BioGRID) [PMID 34079125]; ABCE1 (BioGRID) [PMID 34079125]; ACBD5 (BioGRID) [PMID 34079125]; ACSL4 (BioGRID) [PMID 34079125]; ACTN1 (BioGRID) [PMID 34079125]; AFG3L2 (BioGRID) [PMID 34079125]; AIFM1 (IntAct/BioGRID) [PMID 29568061, 34079125]; AIP (BioGRID) [PMID 34079125]; ALDH3A2 (BioGRID) [PMID 34079125]; ALG13 (BioGRID) [PMID 34079125]; AMY1A (BioGRID/HPRD) [PMID 12414807]; AMY1B (BioGRID/HPRD) [PMID 12414807]; AMY1C (BioGRID/HPRD) [PMID 12414807]; APBB2 (IntAct/BioGRID) [PMID 26186194, 28514442, 33961781]; APOL2 (BioGRID) [PMID 34079125]; APP (BioGRID) [PMID 21832049, 34079125]; ARF1 (BioGRID) [PMID 34079125]; ARF5 (BioGRID) [PMID 34079125]; ARF6 (BioGRID) [PMID 34079125]; ARHGAP1 (BioGRID) [PMID 34079125]; ARHGEF2 (BioGRID) [PMID 34079125]; ARL10 (BioGRID) [PMID 35844135].
AKAP1 interacts with ARL3 (BioGRID) [PMID 34079125]; ARMC10 (BioGRID) [PMID 34079125]; ARMCX2 (BioGRID) [PMID 34079125]; ARMCX3 (BioGRID) [PMID 34079125]; ARMCX4 (BioGRID) [PMID 34079125]; ASB14 (BioGRID) [PMID 33961781]; ATAD1 (BioGRID) [PMID 34079125]; ATAD3A (BioGRID) [PMID 34079125]; ATG2A (IntAct) [PMID 31412244]; ATG2B (BioGRID) [PMID 34079125]; ATP1A1 (BioGRID) [PMID 34079125]; ATP2B1 (BioGRID) [PMID 34079125]; ATP5F1B (BioGRID) [PMID 34079125]; ATPAF1 (BioGRID) [PMID 34079125]; ATXN2 (BioGRID) [PMID 32877691, 33961781, 34079125]; AUP1 (BioGRID) [PMID 34079125]; AURKB (BioGRID) [PMID 34079125]; BAG2 (BioGRID) [PMID 33961781]; BAG5 (BioGRID) [PMID 32877691]; BAG6 (BioGRID) [PMID 32877691, 34079125]; BASP1 (BioGRID) [PMID 34079125]; BAX (BioGRID) [PMID 34079125]; BCAP31 (BioGRID) [PMID 34079125]; BCL2L13 (BioGRID) [PMID 34079125]; BIRC6 (BioGRID) [PMID 34079125].
AKAP1 interacts with BNIP3 (BioGRID) [PMID 34079125]; BNIP3L (BioGRID) [PMID 34079125]; C18orf32 (BioGRID) [PMID 34079125]; C1orf198 (BioGRID) [PMID 34079125]; CABLES1 (BioGRID) [PMID 34079125]; CACYBP (BioGRID) [PMID 34079125]; CALR (BioGRID) [PMID 34079125]; CALU (BioGRID) [PMID 34079125]; CAMSAP3 (BioGRID) [PMID 34079125]; CANX (BioGRID) [PMID 34079125]; CAPZA1 (BioGRID) [PMID 34079125]; CAV1 (HPRD) [PMID 11546661]; CCDC47 (BioGRID) [PMID 34079125]; CCNF (BioGRID) [PMID 36114006]; CCT2 (BioGRID) [PMID 34079125]; CDC16 (BioGRID) [PMID 34079125]; CDC23 (BioGRID) [PMID 34079125]; CDC37 (BioGRID) [PMID 34079125]; CDCA3 (BioGRID) [PMID 34079125]; CELF1 (IntAct) [PMID 31413325]; CEP43 (IntAct/BioGRID) [PMID 26638075]; CEPT1 (BioGRID) [PMID 34079125]; CFAP91 (IntAct/BioGRID) [PMID 12223483]; CFTR (IntAct) [PMID 36012204]; CHCHD3 (BioGRID) [PMID 34079125].
AKAP1 interacts with CHMP7 (BioGRID) [PMID 34079125]; CISD1 (BioGRID) [PMID 34079125]; CISD2 (BioGRID) [PMID 34079125]; CKAP4 (BioGRID) [PMID 32877691, 34079125]; CKAP5 (IntAct/BioGRID) [PMID 26496610]; CKB (BioGRID) [PMID 34079125]; CLPTM1L (BioGRID) [PMID 34079125]; CNP (BioGRID) [PMID 34079125]; COMTD1 (BioGRID) [PMID 34079125]; CORO7 (BioGRID) [PMID 34079125]; COX14 (IntAct/BioGRID) [PMID 29568061]; COX15 (BioGRID) [PMID 34079125]; CPEB4 (BioGRID) [PMID 34079125]; CSTF2 (BioGRID) [PMID 34079125]; CSTF2T (BioGRID) [PMID 34079125]; CUL3 (BioGRID) [PMID 35563538]; CYB5A (BioGRID) [PMID 34079125]; CYB5B (BioGRID) [PMID 34079125]; CYB5R1 (BioGRID) [PMID 34079125]; CYB5R3 (BioGRID) [PMID 34079125]; DDX6 (BioGRID) [PMID 35271311]; DEPDC1B (BioGRID) [PMID 34079125]; DERL1 (BioGRID) [PMID 34079125]; DHRS1 (BioGRID) [PMID 34079125]; DHX30 (BioGRID) [PMID 34079125].
AKAP1 interacts with DNAH12 (BioGRID) [PMID 33961781]; DNAJA1 (BioGRID) [PMID 32877691, 34079125]; DNAJA2 (BioGRID) [PMID 32877691, 34079125]; DNAJB11 (BioGRID) [PMID 34079125]; DNAJC10 (BioGRID) [PMID 34079125]; DNAJC11 (BioGRID) [PMID 34079125]; DNAJC3 (BioGRID) [PMID 34079125]; DNAJC7 (BioGRID) [PMID 32877691, 34079125]; DNM1L (BioGRID) [PMID 34079125]; DOCK3 (IntAct/BioGRID) [PMID 32203420]; DRG1 (BioGRID) [PMID 34079125]; DSTN (BioGRID) [PMID 34079125]; DYNC1H1 (BioGRID) [PMID 34079125]; DYSF (IntAct/BioGRID) [PMID 23414517]; DZIP3 (BioGRID) [PMID 34079125]; EGLN1 (BioGRID) [PMID 34079125]; EGLN3 (BioGRID) [PMID 26972000]; EIF2S3 (BioGRID) [PMID 34079125]; EIF3C (BioGRID) [PMID 33961781]; EMC1 (BioGRID) [PMID 34079125]; EPPK1 (BioGRID) [PMID 34079125]; ERAP2 (BioGRID) [PMID 34079125]; ERP29 (BioGRID) [PMID 34079125]; ESR1 (IntAct/BioGRID) [PMID 31527615]; ESR2 (BioGRID) [PMID 29509190].
AKAP1 interacts with ETFA (BioGRID) [PMID 34079125]; EXD2 (BioGRID) [PMID 32877691, 34079125]; EXOC4 (BioGRID) [PMID 34079125]; FAF2 (BioGRID) [PMID 32877691, 34079125]; FAM114A2 (BioGRID) [PMID 34079125]; FAM120A (BioGRID) [PMID 34079125]; FAM120C (BioGRID) [PMID 29395067]; FAM177A1 (BioGRID) [PMID 34079125]; FAM83B (BioGRID) [PMID 34079125]; FANCI (BioGRID) [PMID 34079125]; FAR1 (BioGRID) [PMID 34079125]; FAR2 (BioGRID) [PMID 34079125]; FARP1 (IntAct/BioGRID) [PMID 26496610]; FARSA (BioGRID) [PMID 34079125]; FASTKD5 (BioGRID) [PMID 34079125]; FBXL4 (BioGRID) [PMID 34079125]; FGG (IntAct/BioGRID) [PMID 24981860]; FHIP2B (IntAct/BioGRID) [PMID 34882091]; FIS1 (BioGRID) [PMID 32877691]; FKBP4 (BioGRID) [PMID 32877691, 34079125]; FKBP8 (BioGRID) [PMID 32877691, 34079125]; FLII (BioGRID) [PMID 34079125]; FUBP3 (BioGRID) [PMID 32877691, 34079125]; FUNDC1 (BioGRID) [PMID 34079125]; FUNDC2 (BioGRID) [PMID 34079125].
AKAP1 interacts with GANAB (BioGRID) [PMID 34079125]; GBA1LP (BioGRID) [PMID 33961781]; GDI2 (BioGRID) [PMID 34079125]; GK (BioGRID) [PMID 32877691, 34079125]; GLUD1 (BioGRID) [PMID 34079125]; GOLGA3 (BioGRID) [PMID 34079125]; GORASP2 (BioGRID) [PMID 34079125]; GPAM (BioGRID) [PMID 34079125]; GPAT2 (BioGRID) [PMID 33961781]; GRAMD1A (BioGRID) [PMID 34079125]; H1-2 (IntAct/BioGRID) [PMID 24981860]; HAX1 (BioGRID) [PMID 32877691]; HDAC1 (BioGRID) [PMID 34709266]; HELZ (BioGRID) [PMID 33961781, 34079125]; HIF1AN (BioGRID) [PMID 26972000]; HK1 (BioGRID) [PMID 34079125]; HK2 (BioGRID) [PMID 34079125]; HM13 (BioGRID) [PMID 34079125]; HMOX2 (BioGRID) [PMID 34079125]; HNRNPH1 (BioGRID) [PMID 26760575]; HP (IntAct/BioGRID) [PMID 24981860]; HSD17B12 (BioGRID) [PMID 34079125]; HSDL1 (BioGRID) [PMID 34079125]; HSP90B1 (BioGRID) [PMID 34079125]; HSPA1A (BioGRID) [PMID 34079125].
AKAP1 interacts with HSPA1B (BioGRID) [PMID 34079125]; HSPA4 (BioGRID) [PMID 34079125]; HSPA5 (BioGRID) [PMID 34079125]; HSPA7 (BioGRID) [PMID 34079125]; HSPA8 (BioGRID) [PMID 34079125]; HUWE1 (BioGRID) [PMID 34079125]; HYOU1 (BioGRID) [PMID 34079125]; IARS2 (BioGRID) [PMID 34079125]; IGF2BP2 (BioGRID) [PMID 34079125]; IGF2BP3 (BioGRID) [PMID 34079125]; IMMT (BioGRID) [PMID 34079125]; INA (BioGRID) [PMID 34079125]; INF2 (BioGRID) [PMID 34079125]; IPO5 (BioGRID) [PMID 34079125]; ITPR3 (BioGRID) [PMID 34079125]; KBTBD4 (BioGRID) [PMID 33417871]; KDM1A (BioGRID) [PMID 34709266]; KIF16B (BioGRID) [PMID 34079125]; KTN1 (IntAct/BioGRID) [PMID 30021884]; LARP4 (IntAct/BioGRID) [PMID 26496610, 32877691, 34079125]; LARP4B (BioGRID) [PMID 32877691, 34079125]; LDHA (BioGRID) [PMID 34079125]; LETM1 (BioGRID) [PMID 34079125]; LIN28A (IntAct) [PMID 34816099]; LMAN1 (BioGRID) [PMID 34079125].
AKAP1 interacts with LMF2 (BioGRID) [PMID 34079125]; LMNA (BioGRID) [PMID 34079125]; LRPAP1 (BioGRID) [PMID 34079125]; LRPPRC (BioGRID) [PMID 34079125]; LRRC41 (BioGRID) [PMID 34079125]; LRRC49 (BioGRID) [PMID 34079125]; LRRC57 (BioGRID) [PMID 34079125]; MAOA (BioGRID) [PMID 34079125]; MARCHF5 (BioGRID) [PMID 32877691, 34079125, 34964862]; MARCKS (BioGRID) [PMID 34079125]; MAVS (BioGRID) [PMID 32877691, 34079125]; MDN1 (BioGRID) [PMID 34079125]; MESD (BioGRID) [PMID 34079125]; MFF (BioGRID) [PMID 34079125]; MFN1 (BioGRID) [PMID 34079125]; MFN2 (BioGRID) [PMID 32877691, 33961781, 34079125]; MGST3 (IntAct/BioGRID) [PMID 29568061]; MIA3 (BioGRID) [PMID 34079125]; MICU1 (BioGRID) [PMID 34079125]; MICU2 (BioGRID) [PMID 34079125]; MIEF1 (BioGRID) [PMID 34079125]; MIEF2 (BioGRID) [PMID 34079125]; MIGA1 (BioGRID) [PMID 34079125]; MLEC (BioGRID) [PMID 34079125]; MLX (BioGRID) [PMID 34079125].
AKAP1 interacts with MMS19 (BioGRID) [PMID 34079125]; MOV10 (BioGRID) [PMID 32877691]; MRPL20 (BioGRID) [PMID 34079125]; MSI1 (BioGRID) [PMID 32877691]; MST1R (IntAct/BioGRID) [PMID 35384245]; MTARC1 (BioGRID) [PMID 34079125]; MTARC2 (BioGRID) [PMID 34079125]; MTCH1 (BioGRID) [PMID 32877691, 34079125]; MTCH2 (BioGRID) [PMID 32877691, 34079125]; MTFR1 (BioGRID) [PMID 34079125]; MTFR1L (BioGRID) [PMID 34079125]; MTFR2 (BioGRID) [PMID 34079125]; MTHFD1L (BioGRID) [PMID 33961781]; MTNAP1 (BioGRID) [PMID 34079125]; MTX1 (BioGRID) [PMID 34079125]; MTX2 (BioGRID) [PMID 32877691, 34079125]; MTX3 (BioGRID) [PMID 34079125]; MUL1 (BioGRID) [PMID 34079125]; MYCBP (IntAct/BioGRID/HPRD) [PMID 11483602, 12223483, 12414807]; MYO19 (BioGRID) [PMID 33961781, 34079125]; MYO1C (BioGRID) [PMID 34079125]; NAA20 (BioGRID) [PMID 33961781]; NAA25 (BioGRID) [PMID 33961781]; NAA40 (BioGRID) [PMID 33916271]; NAMPT (BioGRID) [PMID 34079125].
AKAP1 interacts with NCAPD2 (BioGRID) [PMID 34079125]; NCLN (BioGRID) [PMID 34079125]; NDC1 (BioGRID) [PMID 34079125]; NDN (IntAct) [PMID 32529326]; NDUFAF4 (BioGRID) [PMID 34079125]; NENF (BioGRID) [PMID 34079125]; NHERF2 (BioGRID) [PMID 33961781]; NME1 (BioGRID) [PMID 34079125]; NME2 (BioGRID) [PMID 34079125]; NME3 (BioGRID) [PMID 34079125]; NPAS1 (IntAct/BioGRID) [PMID 28514442, 33961781]; NT5C3A (BioGRID) [PMID 34079125]; NTRK1 (BioGRID) [PMID 25921289]; NUBP2 (BioGRID) [PMID 34079125]; NUCB2 (BioGRID) [PMID 34079125]; NUDC (BioGRID) [PMID 34079125]; NUDCD3 (BioGRID) [PMID 32877691, 34079125]; NUDT19 (BioGRID) [PMID 32877691, 34079125]; NUP155 (BioGRID) [PMID 34079125]; NUP188 (BioGRID) [PMID 34079125]; NUP205 (BioGRID) [PMID 34079125]; NUP210 (BioGRID) [PMID 34079125]; NUS1 (BioGRID) [PMID 34079125]; OCIAD1 (BioGRID) [PMID 32877691, 34079125]; OCIAD2 (BioGRID) [PMID 34079125].
AKAP1 interacts with OPA1 (BioGRID) [PMID 32877691, 34079125]; OPTC (BioGRID) [PMID 33961781]; OPTN (BioGRID) [PMID 31723608, 33545068]; P4HB (BioGRID) [PMID 34079125]; PABPC1 (IntAct/BioGRID) [PMID 24981860, 29395067, 34079125]; PABPC4 (BioGRID) [PMID 34079125, 35271311]; PALD1 (BioGRID) [PMID 34079125]; PATL1 (BioGRID) [PMID 34079125]; PDCL (BioGRID) [PMID 34079125]; PDIA3 (BioGRID) [PMID 34079125]; PDIA4 (BioGRID) [PMID 34079125]; PEX1 (BioGRID) [PMID 34079125]; PEX11A (BioGRID) [PMID 34079125]; PEX11B (BioGRID) [PMID 34079125]; PEX12 (BioGRID) [PMID 34079125]; PEX13 (BioGRID) [PMID 34079125]; PEX14 (BioGRID) [PMID 34079125]; PEX16 (BioGRID) [PMID 34079125]; PEX19 (BioGRID) [PMID 34079125]; PEX3 (BioGRID) [PMID 34079125]; PEX6 (BioGRID) [PMID 34079125]; PGRMC2 (BioGRID) [PMID 34079125]; PGS1 (BioGRID) [PMID 34079125]; PHB1 (IntAct/BioGRID) [PMID 26496610]; PHB2 (IntAct/BioGRID) [PMID 26496610, 34079125].
AKAP1 interacts with PHF21A (BioGRID) [PMID 34709266]; PI4KA (BioGRID) [PMID 34079125]; PIK3C2A (BioGRID) [PMID 34079125]; PKP2 (BioGRID) [PMID 34079125]; PLD6 (BioGRID) [PMID 34079125]; PLEKHA4 (BioGRID) [PMID 31091453]; PLGRKT (IntAct/BioGRID) [PMID 29568061]; PLK1 (BioGRID) [PMID 34079125]; PLOD1 (BioGRID) [PMID 34079125]; POGLUT3 (BioGRID) [PMID 34079125]; POLR2B (BioGRID) [PMID 34079125]; POLRMT (BioGRID) [PMID 34079125]; POTEE (BioGRID) [PMID 34079125]; PPIB (BioGRID) [PMID 34079125]; PPP1CA (HPRD) [PMID 10995432]; PPP1R15B (BioGRID) [PMID 34079125]; PRDX4 (BioGRID) [PMID 34079125]; PRKACA (IntAct/BioGRID) [PMID 23455922, 24981860, 26496610, 32707033, 32877691, 33957083 and 2 more]; PRKACB (IntAct/BioGRID) [PMID 23455922, 24981860, 28514442, 32707033, 33961781]; PRKACG (IntAct/BioGRID) [PMID 28514442, 33961781]; PRKAR1A (IntAct/BioGRID/HPRD) [PMID 9065479, 10764601, 12634056]; PRKAR1B (BioGRID/HPRD) [PMID 12634056]; PRKAR2A (IntAct/BioGRID/HPRD) [PMID 10413680, 10764601, 16642035, 24083380, 24981860, 26496610 and 3 more]; PRKAR2B (IntAct/BioGRID/HPRD) [PMID 11483602, 12223483, 24981860, 26186194, 28514442, 32877691 and 2 more]; PRKCD (BioGRID) [PMID 34079125].
AKAP1 interacts with PRKCH (BioGRID) [PMID 34079125]; PRKCQ (BioGRID) [PMID 34079125]; PRKCSH (BioGRID) [PMID 34079125]; PRR11 (BioGRID) [PMID 34079125]; PRSS37 (IntAct/BioGRID) [PMID 28514442, 33961781]; PRXL2A (BioGRID) [PMID 34079125]; PSMC2 (BioGRID) [PMID 34079125]; PSMC4 (BioGRID) [PMID 34079125]; PSMD12 (BioGRID) [PMID 34079125]; PTPN1 (BioGRID) [PMID 32877691, 34079125]; PTPN21 (HPRD) [PMID 15143158]; PTRH2 (BioGRID) [PMID 29568061, 34079125]; PUM1 (BioGRID) [PMID 34079125]; PUM2 (BioGRID) [PMID 34079125]; PXMP2 (BioGRID) [PMID 34079125]; PYM1 (IntAct/BioGRID) [PMID 26496610]; QKI (BioGRID) [PMID 33961781]; QSOX2 (BioGRID) [PMID 34079125]; R3HDM1 (BioGRID) [PMID 32877691, 34079125]; R3HDM2 (BioGRID) [PMID 32877691, 34079125]; RAB11A (BioGRID) [PMID 34079125, 37232246]; RAB14 (BioGRID) [PMID 34079125]; RAB18 (BioGRID) [PMID 34079125]; RAB1A (BioGRID) [PMID 34079125]; RAB1B (BioGRID) [PMID 34079125].
AKAP1 interacts with RAB22A (BioGRID) [PMID 34079125]; RAB23 (BioGRID) [PMID 34079125]; RAB24 (BioGRID) [PMID 34079125]; RAB25 (BioGRID) [PMID 37232246]; RAB27B (BioGRID) [PMID 34079125]; RAB29 (BioGRID) [PMID 34079125]; RAB2A (BioGRID) [PMID 34079125]; RAB31 (BioGRID) [PMID 34079125]; RAB34 (BioGRID) [PMID 34079125]; RAB35 (BioGRID) [PMID 34079125]; RAB3B (BioGRID) [PMID 34079125]; RAB4A (BioGRID) [PMID 34079125]; RAB5A (BioGRID) [PMID 34079125]; RAB5C (BioGRID) [PMID 34079125]; RAB6A (BioGRID) [PMID 34079125]; RAB6B (BioGRID) [PMID 34079125]; RAB7A (BioGRID) [PMID 34079125, 34432599]; RAB8A (BioGRID) [PMID 34079125]; RAB8B (BioGRID) [PMID 34079125]; RAB9A (BioGRID) [PMID 34079125]; RAC2 (BioGRID) [PMID 31871319]; RAF1 (BioGRID) [PMID 34079125]; RAP1A (BioGRID) [PMID 34079125]; RBM11 (BioGRID) [PMID 34079125]; RBM47 (BioGRID) [PMID 34079125].
AKAP1 interacts with RBMS1 (BioGRID) [PMID 32877691, 34079125]; RBMS2 (BioGRID) [PMID 33961781]; RCN1 (BioGRID) [PMID 34079125]; RCN2 (BioGRID) [PMID 34079125]; RCOR1 (BioGRID) [PMID 34709266]; REEP5 (IntAct/BioGRID) [PMID 28514442]; RHOA (BioGRID) [PMID 31871319]; RHOG (BioGRID) [PMID 31871319]; RHOT1 (BioGRID) [PMID 34079125]; RHOT2 (BioGRID) [PMID 32877691, 33961781, 34079125]; RMDN2 (BioGRID) [PMID 34079125]; RMDN3 (BioGRID) [PMID 32877691, 34079125]; RPL12 (IntAct/BioGRID) [PMID 26496610]; RPN1 (BioGRID) [PMID 34079125]; RPN2 (BioGRID) [PMID 34079125]; RPP25 (IntAct/BioGRID) [PMID 28514442]; SAMM50 (BioGRID) [PMID 32877691]; SAR1A (BioGRID) [PMID 34079125]; SAR1B (BioGRID) [PMID 34079125]; SARM1 (BioGRID) [PMID 34079125]; SCO1 (IntAct/BioGRID) [PMID 29568061]; SCRIB (IntAct) [PMID 29144123, 30126976]; SCYL2 (BioGRID) [PMID 34079125]; SDF4 (BioGRID) [PMID 34079125]; SEC63 (BioGRID) [PMID 34079125].
AKAP1 interacts with SERPINH1 (BioGRID) [PMID 34079125]; SFXN1 (IntAct/BioGRID) [PMID 29568061, 34079125]; SIAH2 (BioGRID) [PMID 18323779]; SKIC3 (BioGRID) [PMID 34079125]; SLC16A1 (BioGRID) [PMID 34079125]; SLC25A10 (BioGRID) [PMID 34079125]; SLC25A11 (BioGRID) [PMID 34079125]; SLC25A13 (BioGRID) [PMID 34079125]; SLC25A17 (BioGRID) [PMID 34079125]; SLC25A3 (BioGRID) [PMID 34079125]; SLC25A4 (BioGRID) [PMID 34079125]; SLC25A46 (BioGRID) [PMID 32877691, 34079125]; SLC25A51 (BioGRID) [PMID 32877691]; SLC30A9 (BioGRID) [PMID 34079125]; SLC39A7 (BioGRID) [PMID 34079125]; SMCR8 (BioGRID) [PMID 34079125]; SMG7 (BioGRID) [PMID 34079125]; SMIM12 (BioGRID) [PMID 34079125]; SNAP29 (BioGRID) [PMID 34079125]; SNAP47 (BioGRID) [PMID 34079125]; SPART (BioGRID) [PMID 34079125]; ST13 (BioGRID) [PMID 34079125]; STBD1 (BioGRID) [PMID 34079125]; STIP1 (BioGRID) [PMID 34079125]; STT3A (BioGRID) [PMID 34079125].
AKAP1 interacts with STT3B (BioGRID) [PMID 34079125]; STUB1 (BioGRID) [PMID 34079125]; STX17 (BioGRID) [PMID 34079125]; SUGT1 (BioGRID) [PMID 32877691, 34079125]; SUN1 (BioGRID) [PMID 34079125]; SURF4 (BioGRID) [PMID 34079125]; SYAP1 (BioGRID) [PMID 34079125]; SYNJ2BP-COX16 (BioGRID) [PMID 34079125]; TAB2 (BioGRID) [PMID 33961781, 34079125]; TAB3 (BioGRID) [PMID 34079125]; TACC1 (BioGRID) [PMID 34079125]; TAF1 (BIND) [PMID 12808131]; TARBP1 (BioGRID) [PMID 34079125]; TARS2 (BioGRID) [PMID 34079125]; TBC1D15 (BioGRID) [PMID 34079125]; TDRKH (BioGRID) [PMID 34079125]; TECR (BioGRID) [PMID 34079125]; TF (IntAct/BioGRID) [PMID 24981860]; TGOLN2 (BioGRID) [PMID 35696571]; TIMMDC1 (BioGRID) [PMID 34079125]; TM9SF3 (BioGRID) [PMID 34079125]; TMEM135 (BioGRID) [PMID 34079125]; TMEM263 (BioGRID) [PMID 34079125]; TMEM33 (BioGRID) [PMID 34079125]; TMEM67 (IntAct/BioGRID) [PMID 26638075].
AKAP1 interacts with TMTC3 (BioGRID) [PMID 34079125]; TNNI3 (IntAct/BioGRID) [PMID 26496610]; TNPO3 (BioGRID) [PMID 34079125]; TNRC6A (BioGRID) [PMID 34079125]; TOMM20 (IntAct/BioGRID) [PMID 29568061, 34079125]; TOMM22 (IntAct/BioGRID) [PMID 29568061, 34079125]; TOMM40 (BioGRID) [PMID 34079125]; TOMM5 (BioGRID) [PMID 34079125]; TOMM70 (BioGRID) [PMID 34079125]; TOR1AIP1 (BioGRID) [PMID 34079125]; TP73 (BioGRID) [PMID 20308539]; TRABD (BioGRID) [PMID 32877691, 33961781, 34079125]; TRAK1 (BioGRID) [PMID 34079125]; TRAK2 (BioGRID) [PMID 34079125]; TRIM67 (BioGRID) [PMID 36215168]; TRIP13 (BioGRID) [PMID 34079125]; TRMT10C (BioGRID) [PMID 34079125]; TSPYL4 (IntAct/BioGRID) [PMID 24981860]; TTC1 (BioGRID) [PMID 32877691, 34079125]; TUBAL3 (BioGRID) [PMID 34079125]; UBR4 (BioGRID) [PMID 34079125]; UBXN4 (BioGRID) [PMID 34079125]; UGGT1 (BioGRID) [PMID 34079125]; UNC45A (BioGRID) [PMID 34079125]; UPF1 (BioGRID) [PMID 32877691].
AKAP1 interacts with URI1 (BioGRID) [PMID 34079125]; USP30 (BioGRID) [PMID 34079125]; USP33 (BioGRID) [PMID 34079125]; USP7 (IntAct/BioGRID) [PMID 19615732]; USP9X (BioGRID) [PMID 34079125]; UTP20 (BioGRID) [PMID 34079125]; VAT1 (BioGRID) [PMID 34079125]; VDAC1 (IntAct/BioGRID) [PMID 18323779, 34079125]; VPS13A (BioGRID) [PMID 34079125]; VPS13C (BioGRID) [PMID 34079125]; VPS13D (BioGRID) [PMID 34079125]; WDR41 (BioGRID) [PMID 34079125]; WSB2 (BioGRID) [PMID 34079125]; XPO1 (BioGRID) [PMID 34079125]; XPO7 (BioGRID) [PMID 34079125]; XPOT (BioGRID) [PMID 34079125]; YARS1 (BioGRID) [PMID 34079125]; YKT6 (BioGRID) [PMID 34079125]; YME1L1 (BioGRID) [PMID 34079125]; YTHDF1 (BioGRID) [PMID 34079125]; YTHDF2 (BioGRID) [PMID 34079125]; YTHDF3 (BioGRID) [PMID 34079125]; YWHAH (IntAct/BioGRID) [PMID 36931259]; ZC3HAV1 (BioGRID) [PMID 34079125]; ZFP41 (IntAct/BioGRID) [PMID 26186194, 28514442, 33961781].
AKAP1 interacts with ZFPL1 (BioGRID) [PMID 34079125]; ZMPSTE24 (BioGRID) [PMID 34079125]; ZMYM4 (BioGRID) [PMID 34079125]; ZNF274 (HPRD) [PMID 12223483]; ZRANB1 (BioGRID) [PMID 35944360].
AKAP1 is in a complex with MYCBP (CORUM) [PMID 11483602]; PRKAR2B (CORUM) [PMID 11483602].